microRNA set: GO0005272 sodium channel activity
Species: Mus musculus
Database: miEAA, miRWalk GO mature

microRNAs (20):
mmu-miR-15a-5p mmu-miR-324-3p mmu-miR-7b-5p mmu-miR-24-3p mmu-miR-30e-5p mmu-miR-425-5p mmu-miR-149-5p mmu-miR-34b-5p mmu-miR-451a mmu-miR-340-5p mmu-let-7b-5p mmu-miR-297a-5p mmu-miR-26a-5p mmu-miR-541-5p mmu-miR-181a-5p mmu-miR-9-5p mmu-miR-223-3p mmu-miR-362-5p mmu-miR-17-5p mmu-miR-301b-3p
